GO term: carpel formation
Species: Arabidopsis thaliana
Database: Gene Ontology annotations
Description: The process that gives rise to the carpel. This process pertains to the initial formation of a structure from unspecified parts.
Identifier: GO:0048462
Parent terms: is a floral organ formation; part of carpel morphogenesis
Child terms with annotated genes: specification of carpel identity (1)
Aspect: biological process
Evidence codes: IBA biological aspect of ancestor; IMP mutant phenotype

Genes annotated directly (3):
- HEC3 (basic helix-loop-helix (bHLH) DNA-binding superfamily protein): acts upstream of or within, IMP PMID:17855426
- HEC2 (basic helix-loop-helix (bHLH) DNA-binding superfamily protein): acts upstream of or within, IMP PMID:17855426 | involved in, IBA
- HEC1 (basic helix-loop-helix (bHLH) DNA-binding superfamily protein): acts upstream of or within, IMP PMID:17855426 | involved in, IBA

Further genes annotated to more specific terms (1):
KNAT2
